# autosomal recessive nonsyndromic deafness 26

Organism: Drosophila melanogaster
Source: Alliance of Genome Resources disease annotations
Evidence codes: IEA electronic annotation

An autosomal recessive nonsyndromic deafness that has material basis in homozygous mutation in the GAB1 gene on chromosome 4q31.

Associated genes (1):
- dos (daughter of sevenless): implicated via orthology, IEA based on GAB1 (Hsa)

Identifier: DOID:0110484
Synonyms: autosomal recessive deafness 26; AUTOSOMAL RECESSIVE NONSYNDROMIC HEARING LOSS 26; DFNB26
Parent terms: is a autosomal recessive nonsyndromic deafness
